adenosine deaminase activity
Canis lupus familiaris, Gene Ontology annotations

Catalysis of the reaction: adenosine + H2O = inosine + NH4+.

Identifier: GO:0004000
Synonyms: adenosine deaminase reaction
Parent terms: is a hydrolase activity, acting on carbon-nitrogen (but not peptide) bonds, in cyclic amidines; is a deaminase activity
Child terms with annotated genes: tRNA-specific adenosine deaminase activity (7)
Aspect: molecular function
Evidence codes: IBA biological aspect of ancestor; IEA electronic annotation

Genes annotated directly (3):
- MAPDA (N6-Methyl-AMP deaminase): enables, IBA; IEA
- ADA (adenosine deaminase): enables, IEA; IBA
- LACC1 (laccase domain multifunctional purine nucleosidase 1): enables, IBA; IEA

Genes annotated directly: enables, IEA (6):
- ADAD2 (adenosine deaminase domain containing 2)
- ADAD1 (adenosine deaminase domain containing 1)
- ADARB1 (adenosine deaminase RNA specific B1)
- ADARB2 (adenosine deaminase RNA specific B2 (inactive))
- ADAT1 (adenosine deaminase tRNA specific 1)
- ADAR (adenosine deaminase RNA specific)

Further genes annotated to more specific terms (1):
ADAT2
